Gene list: PMC5399393-12864 2017 3667 MOESM4 ESM.xlsx-Sheet1-Down Syndrome
Species: Homo sapiens
Database: Enrichr library Rummagene signatures
Study: PMC5399393
Set type: gene sets mined from supplementary tables of open-access papers
Resource: https://rummagene.com/

Labelled down (357):
ABCA7, ADA, ADAM10, ADAM17, ADAMTS13, AFP, AIRE, AKR1A1, AKR7A2, AKR7A3, AKR7L, ALDH18A1, APOE, APP, ARHGAP4, ARSA, BACE1, BACE2, BACH1, BDNF, BIN1, BTG1, C4A, C4B, C4B_2,
C5, C9, CAT, CBL, CBR1, CBS, CCDC6, CD2AP, CD33, CD55, CDKN2A, CFB, CHI3L1, CHL1, CLU, COL6A1, COL6A2, COL6A3, CP, CPS1, CR1, CR1L, CRELD1, CRLF2, CSF2,
CYFIP1, CYP17A1, CYP19A1, DCXR, DHDDS, DHFR, DHFR2, DNMT3B, DRD4, DSCAM, DYRK1A, EBF1, EDN3, EDNRB, EGFR, EPHA1, EPHA3, EPHB2, ERCC2, ERG, ESR1, ESR2, ETS2, ETV6, F3,
FBLN2, FLT3, FMR1, FRZB, GATA1, GATA4, GATA5, GFAP, GJA1, GJB2, GJB3, GJB6, GLS2, GSTM1, GSTM5, GSTP1, GSTT1, HDAC9, HLA-DQB1, HLA-DQB2, HLA-DRB1, HLA-DRB3, HLA-DRB4, HLA-DRB5, HSD17B1,
IDE, IFNG, IKZF1, IL10, IL1A, IL1B, IL1RN, IL6, ITGB2, JAG1, JAK2, KCNE1, KCNE2, KCNJ6, KIT, KMT2A, KRAS, LCN2, MAGI2, MBL2, MDM2, MDM4, MID1, MPL, MS4A6A,
MS4A6E, MTHFD1, MTHFR, MTR, MTRR, MTX1, MYO9B, NDUFB6, NES, NGF, NKX2-5, NOS3, NPY5R, NR3C1, NR3C2, NR4A2, NRAS, NRCAM, NRG1, NRG2, NRG3, NRIP1, NRP1, NRXN1, NRXN2,
NRXN3, NSF, NSUN4, NTF3, NTF4, NTRK1, NTRK2, NTRK3, NTS, NTSR1, NTSR2, OCA2, OLIG1, OLIG2, OPRD1, OPRK1, OPRM1, OSM, OXT, OXTR, P2RX4, P2RX7, PAH, PAPLN, PAPPA,
PARD3, PAWR, PAX5, PAX8, PBX1, PCP4, PCYT1A, PDE10A, PDE11A, PDE1A, PDE4B, PDE4D, PDE9A, PDXK, PDYN, PENK, PER2, PGR, PICALM, PICK1, PIK3CG, PKP1, PLCB4, PLCD1, PLCD4,
PLCG1, PLCG2, PLD1, PLD2, PLEKHG1, PMCH, PMCHL1, PMCHL2, PNMT, POMC, PPP1R1B, PPP3CC, PREB, PRKCA, PRL, PRLR, PRNP, PRODH, PSEN1, PSEN2, PSMD9, PTN, PTPN11, PTPRD, PYY,
PYY3, RAPGEF3, RAPGEF4, RASA1, RCAN1, RELN, REST, RET, RFC1, RGS1, RGS2, RGS7, RIPK4, RORA, RPP14, RPS6, RTN4R, RUNX1, S100A10, S100B, SAT1, SCN8A, SCT, SDC2, SDK1,
SDK2, SET, SETSIP, SGCE, SGIP1, SHBG, SHMT1, SHMT2, SIGLEC6, SIM2, SLC16A2, SLC17A6, SLC17A7, SLC18A1, SLC18A2, SLC19A1, SLC1A1, SLC1A2, SLC1A3, SLC1A4, SLC1A6, SLC1A7, SLC26A4, SLC26A5, SLC2A9,
SLC5A4, SLC6A1, SLC6A11, SLC6A12, SLC6A13, SLC6A2, SLC6A3, SLC6A4, SLC6A5, SLC6A9, SLC7A4, SLITRK1, SLITRK5, SLTM, SMOX, SMS, SOD1, SOD2, SORL1, SP4, SRD5A1, SRD5A2, SST, SSTR1, SSTR2,
SSTR3, SSTR4, SSTR5, STMN1, STX1A, SYN1, SYNJ1, SYNJ2, TAC1, TAC3, TACR1, TACR2, TBX1, TBXT, TC2N, TCN2, TEAD1, TFIP11, TGM1, THAP1, TIMP1, TLL1, TLR9, TMEM132D, TMEM132E,
TMEM98, TMPRSS9, TNF, TNFRSF21, TOR1A, TP53, TPH1, TPH2, TRA, TRAC, TRH, TRHR, TRPM7, TSC2, TSPO, TTC1, TTC3, TTR, TYMS, UBE3A, UCN, UCP2, UGDH, USP7, VEGFA,
VIP, VIPR1, VIPR2, WFS1, XRCC1, ZBTB21, ZNF804A
